adrenal gland cyst
Mus musculus, Mouse Genome Informatics, Mammalian Phenotype annotations of single-gene genotypes

presence of one or more fluid-filled, usually benign growths, in the adrenal gland

Identifier: MP:0013309
Synonyms: adrenal cyst; adrenal cysts; adrenal gland cysts; cystic adrenal gland; cystic adrenal glands
Parent terms: is a abnormal adrenal gland morphology; is a abnormal cyst

Genes whose perturbation gives this phenotype (3):
- Igf2 (insulin-like growth factor 2): Igf2<tm1Rob>/Igf2<+> PMID:9389646
- Sptbn1 (spectrin beta, non-erythrocytic 1): Sptbn1<tm1Mish>/Sptbn1<+> PMID:20739274
- Syt1 (synaptotagmin I): Syt1<tm1a(EUCOMM)Wtsi>/Syt1<tm1a(EUCOMM)Wtsi>
